Pathway: Separation of Sister Chromatids
Species: Rattus norvegicus
Database: Reactome, Enrichment Map gene sets
Identifier: R-RNO-2467813.1
Note: members projected from human orthologs

Genes (156):
Ppp2cb, Ube2c, Dync1h1, Clasp2, Kif2a, Incenp, Birc5, Mis12, Stag2, Psmd14, Rad21, Ppp2r5e, Psmb2, Cenpn, Psmd12, Psmb5, Rcc2, Bub1b, Psmb7, Psmd11, Psmc5, Dsn1, Taok1, Nup85, Ranbp2,
Hdac8, Pmf1, Psmc4, Cenpe, Plk1, Ppp2r5b, Mad1l1, Cenpl, Anapc2, Pafah1b1, Psmd3, Ska2, Ppp2r5d, Psmc1, Pds5a, Adrm1, Dync1i2, Anapc4, Nup107, Ubb, Psmd6, Pttg1, Ppp1cc, Psmb6, Psmc6,
Clasp1, Sgo1, Kif18a, Dynll2, Cenpt, Psmd7, Cdc23, Cenpp, Nudc, Ndc80, Psmb6l1, Dync1li2, Nuf2, Stag1, Cdc27, Clip1, Anapc1, Kif2c, Psma4, Ubbl1, Ube2s, Xpo1, Ppp2r1a, Pds5b, Psmb1,
Cdc26, Nup37, Kntc1, Rangap1, Rps27a, Psma6, Espl1, Aurkb, Psmd1, Cenpi, Knl1, Psma1, Ppp2r1b, Rps27, Psmc3, Ppp2r5c, Cenph, Nsl1, Psma5, Dync1li1, Smc3, Cenpk, Cenpc, Psmd13, Cenpu,
Cenpo, Cdc20, Psmb4, Cenpa, Cenpq, Nup133, Psmd8, Cdca5, Cenpm, Spdl1, Psmc2, B9d2, Ube2d1, Psmd2, Psma2, Ppp2ca, Anapc15, Anapc7, Nup43, Ska2l1, Zwint, Spc24, Ube2e1, Cdc16, Zwilch,
Sgo2, Sec13, Dynll1, Zw10, Psmb3, Dync1i1, Psma7, Psma3, Smc1a, Ahctf1, Spc25, Mapre1, Kif2b, Cdca8, Ercc6l, Mad2l1, Ckap5, Wapl, Nup98, Anapc10, Nup160, Nde1, Ndel1, Ppp2r5a, Anapc5,
Ubc, Bub1, Anapc16, Ska1, Itgb3bp, Cenpf
